# neurotrophin TRKB receptor binding

Organism: Bos taurus
Source: Gene Ontology annotations
Aspect: molecular function
Evidence codes: IEA electronic annotation

Binding to a neurotrophin TRKB receptor.

Genes annotated directly (1):
- EFNA5 (ephrin A5): enables, IEA

Identifier: GO:0005169
Parent terms: is a neurotrophin TRK receptor binding
